Organism: Caenorhabditis elegans
Source: WormEnrichr library Coexpression Predicted GO Molecular Function 2018
Set type: genes predicted for the term from their co-expression with genes already linked to it

Genes (96):
abl-1, ags-3, alg-2, alr-1, arf-1, atf-6, C56E6.2, calu-2, cam-1, cdc-14, cdc-25.2, cdk-4, cdl-1, cdt-1, cec-4, ceh-16, ceh-20, ceh-27, ceh-30, ceh-36, cfz-2, chd-3, cht-1, cpd-2, cst-1,
cwn-1, cwn-2, cyd-1, daf-19, dhhc-1, dpff-1, dpy-27, ebax-1, efn-4, elof-1, elt-1, epg-7, eya-1, fox-1, gldi-4, gna-1, grdn-1, ham-1, his-72, hlh-14, hlh-2, hmg-1.2, htz-1, ife-4, inx-2,
inx-3, ksr-1, ldb-1, let-19, let-418, lgl-1, lin-32, lin-53, lipl-7, lsy-2, lsy-22, madd-2, mdt-9, mec-8, mig-10, mig-2, mls-2, myrf-2, nrde-3, nsy-1, pbrm-1, pha-4, pkn-1, plr-1, R04A9.7,
rabr-1, rnp-2, rsp-2, scpl-3, sel-12, sex-1, sfrp-1, sms-2, sor-1, swan-1, syd-2, syg-2, ttyh-1, ubc-3, unc-120, unc-130, unc-37, unc-5, vab-15, zeel-1, ztf-11

Gene list: heparan sulfate sulfotransferase activity (GO:0034483)
